Organism: Homo sapiens
Source: ChEA3 tissue library, other lower GI
Content: genes co-expressed with the factor in samples of this tissue

Co-expressed genes (300):
RC3H2, AFF4, KLHL9, ADAM10, PLEKHA8, FHIP2A, TMED8, RASA1, PIK3CA, CAPRIN1, AP1G1, WDR26, NUFIP2, BRAF, MED13, LATS1, LTN1, IBTK, TPP2, ITCH, KANSL1L, STRN, SPAG9, ADAM17, PHC3,
CLOCK, MAP3K2, AKAP11, GNPTAB, OGA, RASA2, TNKS2, CEP120, ZFX, MOB1B, PRKAR1A, DIS3, ZFP28, ATXN7, MAP4K3, BTBD1, MAP3K7, XPO4, ZBTB1, PRKCI, NUP58, NFAT5, PTPN11, RANBP2, SLK,
VEZT, ATP2C1, TRAK2, ZBTB11, RNF217, IDE, ATAD1, ATP11C, EPS15, SLC35A5, RB1CC1, KPNA4, AFF1, RC3H1, SNX14, GNA13, MFN1, PDS5A, ARPP19, RALGAPB, KATNAL1, PTPN12, SLC9D1, POLR2M, FBXL3,
FBXO30, AGO4, BNIP2, UBE4A, SS18, TASOR, MKLN1, SOAT1, SLC30A7, KTN1, VCPIP1, SLC36A4, ZNF41, CAMSAP2, UBN2, DENND4A, SLC7A6, MARCHF7, CACUL1, APPBP2, DHX15, EPC2, USO1, TRAPPC11, BPNT2,
UBA6, ZNF841, TENT2, RLIM, ACTR3, LNPEP, SMAD4, ZNF655, MFAP3, EXOC8, GNAI1, HIPK3, TRIM33, DICER1, PTAR1, ZBTB21, MTMR6, UBE2D3, CHD1, CANX, WASHC4, RSPRY1, MAP4K5, RANBP6, MAPK8,
UBR1, NMD3, DDX3X, CDK17, TJP1, PPP2R5E, WWC2, DDX6, RNF38, ATL3, ZNF12, ZFAND5, HECTD1, IQGAP1, OTUD4, STAG2, WDR47, SLC30A6, NRAS, TBC1D15, MEX3C, WDR36, PJA2, CHIC1, SEC24B,
PRKD3, WWP1, ATF2, MANEA, UBR3, SLC71A1, BMPR2, PCNX4, FBXW2, CAPN7, ACAP2, ZBTB10, CACNA2D1, LARP4, TMEM245, RBM27, RB1, PRKAA1, IPO11, SLC35F5, ZNF621, HSPA13, MED23, VPS54, MSL2,
ZC3H11A, ZBTB44, SCYL2, SNX13, USPL1, RUFY3, SCFD1, CDV3, TMEM106B, MOSPD2, GSPT1, COG3, RAB3GAP2, DMTF1, NPEPPS, RAPH1, ZC3H7A, ASXL2, FEM1B, ZBTB33, NT5C2, TBCEL, CHM, TCAIM, UBE3A,
BROX, MYSM1, ARFGEF1, MINDY3, LYSMD3, AGPS, ARRDC3, SNTB2, CDC50A, NCKAP1, KLHL2, BTBD10, IPO8, CCDC50, OSBPL9, SOS1, ZNF25, ZNF654, NCBP1, ZNF75D, TNKS, SLC33A1, ZYG11B, CUL3, PSME4,
MON2, PIK3C3, SLC38A2, JMY, TRIM23, NHLRC2, WDR75, RELCH, LIN54, RBL2, YOD1, SEPTIN10, UBE2W, PPP3CB, SMCHD1, ZNF17, FKTN, TRPM7, GPBP1, SEC23IP, RABEP1, C2CD5, PAK2, WAPL, HACE1,
FBXO38, ZXDB, IKZF5, OSBPL8, SIRT1, HAUS6, LEMD3, SACM1L, CHUK, G3BP1, RICTOR, ARHGEF12, YWHAZ, UHMK1, MAPK6, MBTD1, RYK, SOCS4, AQR, FBXO11, RNF139, PAQR3, RASAL2, FBXL4, ANKRD13C,
RAPGEF6, PPP6R3, TRPC1, PDCD6IP, PTBP3, CDC73, RBM12, SF3B1, HCFC2, PIGN, MTMR7, EDEM3, YTHDC2, DDI2, UBQLN1, ZNF780B, STAG1, USP45, ITGB1, DCUN1D1, SMARCAD1, LEPR, OGT, CDC27, PAN3

Transcription factor: NCOA3 (nuclear receptor coactivator 3)
